Organism: Homo sapiens
Source: Harmonizome dataset KEGG Pathways
Set type: pathway
Association: protein-pathway associations from curated pathways
Measurement: association by literature curation

Genes (8):
SRPRA SEC61A2 SRP54 SRP9 OXA1L SRP68 SRP19 SRP72

Gene list: protein export
Link: http://www.genome.jp/kegg/pathway/hsa/hsa03060.html
